Gene list: extracellular vesicle
Species: Homo sapiens
Database: Harmonizome dataset GO Cellular Component Annotations 2023
Description: Any vesicle that is part of the extracellular region. (Gene Ontology, GO_1903561)
Link: http://amigo.geneontology.org/amigo/term/GO:1903561
Set type: cellular component
Association: gene-cellular component associations from curated gene annotations
Measurement: association by literature curation

Genes (61):
APOA1 APOE ARRDC1 ARRDC4 ATP1A1 ATP1A2 ATP1A3 ATP1B1 ATP2B3 C8B CBR1 CD9 CLTC COL12A1 COL6A2 COL6A3 CTSF DEFB1 DEFB106A DNAJC3 E2F1 EDIL3 EFEMP2 F5 FBLN2
FGA FGB GNAI2 GNB1 GPM6A GRIA4 HAS2 HEXD IFT172 ITGB2 LFNG MAN1B1 MFGE8 MGAT1 NOL3 OGN OLFML3 PCMT1 PDCD6IP PEG10 PKM PRELP PROM1 PROM2 RAB3A
SDCBP SERPINE2 SLC11A2 SLC12A2 SLC39A12 SLC5A5 SPTAN1 TFRC TUBB2A TUBB4B VCL
